Factor: Tgif2 (TGFB-induced factor homeobox 2)
Species: Mus musculus
Database: ChIP-Atlas target genes
Method: ChIP-seq peaks within 1 kb of the transcription start site, averaged over public experiments; at most 1,000 genes are listed

Genes ranked by mean peak score (1000):
Cpeb4, Npdc1, Atp6v0d1, Scfd2, Sugp2, Armc6, Cirbp, Rad51ap1, Mfsd8, Ferry3, Zzef1, Cyb5d2, Pvr, Atp6v1h, Pxk, Plcl1, Abhd18, Faf1, Shisa7, Ccdc134, Nagpa, Zscan18, Ubr5, Grm2, Urod,
Hectd3, Fem1a, Sptlc1, Il1r2, Tmco1, Zfp981, Edrf1, Pcyt1a, Abcg2, 6430548M08Rik, Maf, Pms2, Aimp2, Pcx, Ppwd1, Cenpk, Ciao3, Pusl1, Acap3, Cyb5b, Wdr26, Kmt2c, Synrg, Mars1, Kin,
Atp5f1c, Dop1a, Apmap, Otub2, Rnf214, Pcsk7, Dusp10, 1700056E22Rik, Cfap298, Kti12, Asb1, Sfi1, Med27, Uchl5, Tbc1d20, Ro60, Snx32, Mbd6, Zfp68, Zfp408, Ankrd35, Pierce2, Ccpg1, Mtmr6, Elac2,
Rundc3b, Dffa, Cops3, Gpr158, Trappc10, Atosa, Smim5, Gm3667, Ltv1, Haus5, Cep128, Usp49, Cisd1, Tspan4, Polr2l, Pfn2, Gtf2h3, Eif2b1, Adamts3, Kdm5b, Arl6ip5, Mrpl30, Mitd1, Dhx15, Bfsp1,
Mfap1b, Urb2, Taf5l, Ranbp6, Urb1, Urgcp, Slc25a44, Glis1, Ankrd45, Poc5, Bcl7b, Mxd4, Hykk, Slc30a1, Yars1, Tcp11l2, S100pbp, Lss, Zfp40, Yipf4, Snrnp70, Ckap2l, Ppp6r3, Naa25, Arid5a,
Tpp2, Bod1l, Tsc1, Slc25a16, Mlycd, Zscan25, Lamtor3, Arhgap33, Wdr74, Prkar1a, Herpud1, Cyb5r4, Ube2e2, Ms4a13, Mdh1b, Fastkd2, Slc9a1, Ccz1, Scrn1, 4930524B15Rik, Znhit6, Mks1, Ppil4, Pank1, Lrr1,
Clpb, Scoc, Rnf14, Nfat5, Ift22, Htt, Rbm39, Rab3gap2, Pafah2, Ncoa5, Dhx35, Lrrc59, Per2, Lrif1, Lactb, Borcs5, Thg1l, Ptgr2, Arpc1a, Sec13, Myadml2, Ssbp2, Zfp458, Ncoa4, Secisbp2,
Kidins220, Gle1, Tgif2, Pyroxd1, Slc35e4, Nup58, Zhx1, Pld3, 2310022A10Rik, Ska2, Prr11, Tcte3, Dynlt2a2, Dynlt2a3, Ermard, Rtn2, Alkbh3, Pdss1, Fbxo8, Cep44, Ate1, Dync1i1, Atp6v0e, Fbxo32, Adgb,
Zfp512b, Hlf, Fgf12, Ist1, Sdr42e1, Hcfc2, Zfp87, Rmdn3, Gale, Ercc6l2, Ap1g2, Fn3k, Chd9, Osbpl8, Cdadc1, Bcas3, Rpusd2, LTO1, Dpf1, Ablim2, Spns2, Atg7, Lyset, Pyroxd2, Moap1,
Commd9, Chrnb2, Ankzf1, Tns4, Mtg1, Imp4, Vma22, Tfeb, Slc9a9, Ndufb10, Hes6, H2-T24, Tnfaip1, Tbck, Ift20, Ap1m1, Aimp1, Rpl3, Mecr, Serpinb6a, Ripk1, Nme1, Endod1, Afmid, Pigg,
Nuf2, Dhrs13, Sub1, Egln2, Depdc1b, Ccdc158, Sez6, Sema6c, Ppard, Wiz, Unk, Bach1, Bace1, Xkr7, Tns1, Ten1, Rufy4, Egf, Acox1, Smpd1, Pabir1, Xpo5, Polh, Slc25a32, Ltn1,
Gar1, Dcaf13, Cpeb3, Ttc21a, Tmcc2, Gorasp1, Ermardl1, Wdr76, Mfap1a, H4c12, Ric8b, Psmc3ip, Luc7l2, Fancd2os, C030006K11Rik, Wdr47, Prim2, Ap1g1, Vps33a, Supt6, Sdf2, Gm3173, Sgta, Elmod2, Tmc8,
Oxsm, Ngly1, Dph5, Atp6v0a2, Ubxn1, Txndc16, Slc5a6, Gpr137c, Atraid, Ttll11, Cdk7, Xpnpep3, Tnfrsf19, St13, Sspn, Myl6b, Mrpl20, Fadd, Exoc5, Eif2ak3, Ap5m1, Utp25, Pknox2, Mrpl4, Atxn2l,
Atad5, D3Ertd751e, Yipf2, Timm29, Txnip, Mfn2, Tet2, Slco4a1, Slc7a5, Pias1, Nvl, Nfx1, Gmfg, BC004004, Acat2, Tbc1d2, Prdm9, Nrros, Fbxo47, Ecsit, Dnm3, Ctnnbl1, Wdr3, Nifk, Msh5,
Hadhb, Hadha, Lrp11, Ercc5, BC031181, Ssh2, Dynlrb2, Boll, Mink1, Crebl2, Ubn2, Spink10, Rrp1, Pdpk1, Fbxo38, Kdm4c, Spns1, Ppp1r7, Ppp1r37, Pfkfb2, Pask, Nup93, Rnf187, Tbp, Mrps18c,
Macrod2, Helq, Nktr, Cyp4f39, Abhd16a, Zc3h7a, Fbxo33, Tmem126b, Timm50, Rbm6, H4c3, Fbxo28, Slc15a4, Pag1, Lgals12, 4921504E06Rik, Tafa4, Stat1, Selenok, Pnpo, Ostm1, Atf6, Zhx3, Vamp2, S100a13,
S100a1, Vps36, Stard7, Ncam1, Lnpep, Kifbp, Exoc3, Bbs5, Kyat1, Chfr, Uvrag, Tbl3, Pgs1, Madd, Hps5, Gtf2h1, Ext2, Slc25a12, Shcbp1, Samd8, Eea1, Yif1a, Spop, Slc39a3, Pnpla8,
Lgals8, Gatad2b, Dolpp1, Sar1b, Gmppa, Cdiptos, Cdipt, Traf5, Sec11c, Dis3l, Cox20, Acss2, Slc31a1, Pcbp4, Ncbp3, Mcmbp, Fkbp15, Zfyve1, Zfp873, Vmac, Ndufv1, Ndufa11, Glt28d2, Azin1, Akap19,
Zfp654, Tbc1d19, Snx15, Rnaseh2b, Kansl3, Ddx55, Cggbp1, Baiap2l1, Marchf8, Dscc1, Zfp367, Drg2, Pdia5, Erlin1, Eif4e2, Cwc25, Aspscr1, Acat1, Usp8, Tmem167b, Spring1, Rnft2, Mrps23, Fam149b, Ecd,
Clec16a, Slc39a13, Tcp1, Spag9, Sepsecs, Nup85, Nat10, Mrpl18, Gtf2a2, Csrp1, Tssk3, Tjp3, Psmb1, Pbld2, Mars2, Hnrnph3, Fam229a, 2610042L04Rik, Txn2, Pfkp, Pald1, Bbs1, Adam10, Zfp998, Zfp809,
Vti1b, Odad4, Sncb, Rubcn, Fyttd1, Amdhd2, Zfp819, Tulp4, Svop, Pkn2, Trappc6b, Tbc1d14, Micos10, Frg1, Dap, Trappc8, Mrpl10, Lrrc46, Fnip2, Exoc7, Zcwpw1, Mepce, Dpp8, Cntnap2, Zfp101,
Vamp3, Usp14, Mon2, Fam219a, Fam111a, Dnai1, Tfpt, Stx4a, Spout1, Prpf31, Dclre1b, Crebrf, Ap4b1, Ptdss2, Ifrd2, Arpc2, Stmn1, Med20, Id1, Gm20517, Dcp1b, Ccdc71l, Bysl, Stx7, Scg5,
Icam1, Hexim2, Adcy9, Usp20, Tma16, Mrpl34, Epb41l2, Ddx56, BC005624, Mapk4, Gid4, Fam222a, Ube2j2, Tcf19, Rps3a1, Osbpl2, Cchcr1, Wdr75, Tmbim4, Fam219b, Aph1b, Vps28, Sbf2, Rnf166, Pnpla7,
Nf2, Mrps21, Mrpl41, Dnajc3, Ctu2, Chgb, Chaf1b, Ccdc34, Ttc1, Sde2, Lmx1b, Fam151b, Dcp1a, Zmym6, Zfp398, Syt14, Shpk, Ddx20, Ctns, Retreg2, Nup54, Mapk8ip3, Insig2, Golga5, Dph1,
Coq5, Cnppd1, C2cd2l, Tcp11, Klhl12, Gm2237, Ell, Ermardl2, Zfp810, Rpl9, Rab2a, Mrpl44, Med23, Lias, Hars2, Hars1, Gtf2f2, Golga1, Fam161b, Dcaf10, Coq6, Zfp324, Trim23, Trappc13, Slco5a1,
Shld3, Sesn2, Selplg, Pik3c3, Ndst1, Mob3c, Fstl5, Ficd, Dhx16, Atg101, Adrm1, Vkorc1, Rbl2, Klhl5, Ino80, Hp1bp3, Clcn7, Wbp2nl, Uap1, Ift54, Tmem9b, Tmem198, Mfap3l, Hibch, Fasn,
Eif2b3, Chpf, Castor2, Ap5z1, Agl, Zfand2b, Zer1, Smdt1, Sgsm1, Sart3, Ranbp2, Polr3k, Iscu, Fmn1, Dpf3, Zfp78, Mkrn2, Lztfl1, Leng8, Kctd5, Gpatch4, Fcf1, Eps15, Emc2, Cox5b,
Chd1, Arel1, Polr1has, Polr1h, Taf9b, Stk11ip, Prim1, Mthfr, Hbp1, Clcn6, Zfp936, Taco1, Rpl27, Recql, Rbx1, Golt1b, Gli1, Dact3, Ccnh, Ccdc181, Cacng2, Zfp28, Tfb2m, Cnst, 1110038F14Rik,
Zfp984, Wdr4, Vps25, Slc43a2, Osbp, Kif15, Ankhd1, Agbl4, 1110059G10Rik, Zscan22, Tax1bp3, Suox, Ptprn, Pde12, Nup188, Lpin1, Hpgd, Gm17266, Emc6, Dolk, Zfp996, Skic3, Rdh13, Pld6, Pipox,
Phf10, Natd1, Hdac10, Fbxw8, Fancd2, Fam241a, Emc3, Desi2, Arsk, Zfp142, Ptov1, Nol8, Med11, Cenpp, C2cd4a, Bcs1l, Rundc1, Ptges3l, Psmd9, Ppp1r3e, Insr, Hspa12a, Golga4, Anxa2, Zfp668,
Zfp646, Wdr7, Preb, Pcyox1l, Ogfod3, Nme5, Leo1, Junb, Hexd, Dnm2, Cntn1, Atp6v1c1, Zfp81, Wdr90, Stox1, Hycc1, Vps35, Rrm1, Rbfox2, Pigm, Orc6, Clcn3, Calcoco1, Cab39, Atr,
Aasdh, 1700065D16Rik, Zfpl1, Xpnpep1, Rhov, Rab40b, Nedd8, Kmt5b, Klhl20, Grn, Gmpr2, Coq8a, Cdca5, Zgpat, Trappc9, Cdc50a, Srgap2, Slc6a7, Ndufc2, Kat6a, Hmbs, Fbrs, Fam72a, Dbnl, Arfrp1,
2510039O18Rik, Zmynd12, Wars2, Vps4b, Ubn1, Tfip11, Ppcs, Pias4, Nsd3, Map1lc3b, Glyr1, Cyb5r1, Cep126, Zc3h8, Zc3h3, Spryd3, Slc25a46, Rabif, Ppp2r5b, Helb, Hdhd3, Vps72, Stx16, Prr23a1, Ogdhl,
Mrps26, Fmc1, Arfgef2, Wdr81, Vps51, Ulbp1, Tmem39b, Ppip5k2, Nsa2, Ndufa5, Mydgf, Gin1, Gfm2, Eif3e, Ddx18, Cr1l, Asb15, Anxa11, Actr6, Zfp982, Washc5, Triap1, Tbc1d5, Taf5, Rab37,
Pgam5, Nsmce2, Mafb, Lysmd4, Golga7b, Gatc, Fra10ac1, Exoc2, Elf3, Dstyk, Alg14, Agfg1, Zfp229, Tubd1, Tuba1a, Rps6kb1, Pafah1b1, Npas4, Epg5, Epb41, Ccne2, Ap3d1, Tti1, Rprd1b, Pop4,
Nkain2, Mnat1, Klf5, Kctd2, Inpp1, Cplane2, Atp5pd, Abl2, Zbtb49, Srp19, Rpf2, Noc4l, Mterf4, Mrps33, Megf9, Lyar, Llph, Ifitm2, Hbs1l, Eprs1, Dnajc11, Ddx51, Crls1, Crk, Chchd6,
Ccs, Ccdc87, Bms1, Adnp, Fimp1, Xrn1, Vars1, Tom1l2, Tmem175, Pds5b, Nudt13, Ndufb3, Mrpl12, Il3ra, Hinfp, Gprc5a, Gak, Hycc2, Drc3, D17H6S56E-5, A130010J15Rik, Vwa3b, Usp36, Resp18, Pkn3,
Pik3ca, Lpin3, Cct4, Zfp473, Vrk3, Spsb3, Qars1, Nubp2, Nat8l, Mfsd1, Ift46, Hemk1, Galk2, Ddx5, Cpsf1, Cog7, Chchd3, Cep95, Tti2, Rexo5, Prkab2, Pnkd, Plekhm3, Pdrg1, Nisch,
Gpr135, Gltp, Gabpb2, Eri2, Ebi3, Ascc3, Ankrd40, Aamp, Trpm3, Trp53inp1, Tial1, Rtn4, Pdzd2, Krr1, Dpm2, Anks3, Abcb9, Dnaaf8, Zc3h15, Uchl3, Ncbp2, Mycbp, Mtln, Mdn1, Mapk8,
Kctd18, Gon4l, Fbxw7, Atp5mc1, Ncbp2as2, Ttc14, Tcn2, Tbc1d23, Slc22a15, Rabl2, Pigt, Mff, Kctd7, Ipo9, Dusp12, Depdc5, Cpsf6, C9orf72, Abcf1, Zc2hc1a, Timm9, Thop1, Slc45a3, Palb2, Mettl22
